RPP21 (Homo sapiens): relations recorded in curated interaction databases

RPP21 interacts with NACC2 (BioGRID) [PMID 33961781]; OBI1 (BioGRID) [PMID 33961781]; POP1 (IntAct/BioGRID) [PMID 28514442, 30454648, 33961781]; POP4 (IntAct/BioGRID) [PMID 28514442, 30454648, 33961781]; POP5 (IntAct/BioGRID) [PMID 28514442, 30454648, 33961781]; POP7 (IntAct/BioGRID) [PMID 28514442, 30454648, 33961781]; PSME3 (BioGRID) [PMID 33961781]; PSME3IP1 (BioGRID) [PMID 33961781]; PSMG3 (IntAct/BioGRID) [PMID 28514442, 33961781]; PSMG4 (BioGRID) [PMID 33961781]; RPP14 (IntAct/BioGRID) [PMID 28514442, 30454648, 33961781]; RPP25 (IntAct/BioGRID) [PMID 28514442, 30454648, 33961781]; RPP25L (IntAct/BioGRID) [PMID 28514442, 33961781]; RPP30 (IntAct/BioGRID/HPRD) [PMID 11455963, 28514442, 30454648, 33961781]; RPP38 (IntAct/BioGRID/HPRD) [PMID 11455963, 28514442, 30454648, 33961781]; RPP40 (BIND/IntAct/BioGRID/HPRD) [PMID 15096576, 28514442, 30454648, 33961781]; SIRT1 (BioGRID) [PMID 33961781]; USP34 (BioGRID) [PMID 33961781]; ZG16B (BioGRID) [PMID 33961781]; ZRANB1 (BioGRID) [PMID 35944360].
RPP21 is in a complex with POP1 (IntAct/CORUM) [PMID 14681455, 15096576, 16723659, 30454648, 34638646]; POP4 (IntAct/CORUM) [PMID 14681455, 15096576, 16723659, 30454648, 34638646]; POP5 (IntAct/CORUM) [PMID 14681455, 15096576, 16723659, 30454648, 34638646]; POP7 (IntAct/CORUM) [PMID 14681455, 15096576, 16723659, 30454648, 34638646]; RPP14 (IntAct/CORUM) [PMID 14681455, 15096576, 16723659, 30454648, 34638646]; RPP25 (IntAct/CORUM) [PMID 14681455, 15096576, 16723659, 30454648, 34638646]; RPP30 (IntAct/CORUM) [PMID 14681455, 15096576, 16723659, 30454648, 34638646]; RPP38 (IntAct/CORUM) [PMID 14681455, 15096576, 16723659, 30454648, 34638646]; RPP40 (IntAct/CORUM) [PMID 14681455, 15096576, 16723659, 30454648, 34638646].